Organism: Homo sapiens
Source: Gene Ontology annotations
Aspect: molecular function
Evidence codes: IBA biological aspect of ancestor

Genes annotated directly (1):
- TFF2 (trefoil factor 2): enables, IBA

GO term: CXCR4 chemokine receptor binding
Binding to a CXCR4 chemokine receptor.
Identifier: GO:0031723
Synonyms: stromal cell-derived factor 1 receptor binding
Parent terms: is a CXCR chemokine receptor binding
